Set: PMC6592166-thnov09p4141s4.xlsx-LC505 Down 296 sigGenes log2TE-geneSymbol
Species: Homo sapiens
Database: Enrichr library Rummagene signatures
Study: PMC6592166
Set type: gene sets mined from supplementary tables of open-access papers
Resource: https://rummagene.com/

Labelled down (305):
A1CF AADAC AASDHPPT ABCA5 ABCE1 ACE2 ACSM3 ACTR6 ADGRA3 ADGRG6 AFM AGL AGMO AGPS AKR1D1 ALDH18A1 ANGPTL3 ANKRD12 ANLN AP5M1 ARHGAP42 ARL6IP1 ARL6IP5 ARRDC3 ASCC3
ASNS ASNSD1 ATAD1 ATL2 ATP11C BCHE BTBD8 CALM2 CAMK2D CAND1 CASD1 CAV1 CCNC CCT4 CD164 CEBPZ CERS6 CFHR3 CFHR4 CHM CLDN12 CLIC4 CLK1 CNOT6L COMMD8
COPB1 COPS4 CPNE3 CRBN CROT CSDE1 CSE1L CUL4B CYP39A1 DCPH1 DCUN1D1 DDX3Y DDX59 DDX6 DENND4A DERA DIS3 DMD DMXL1 DPY19L3 DPYD DYNLT3 EEF1A1 EEF1A1P5 EEF1A2
EEF1E1 EFR3A EIF2A EIF3E EIF3L EIF4A2 ENPP3 ENPP4 ERBIN EVI2B F13B FABP4 FAF2 FAM114A1 FAM114A2 FBXL5 FBXO11 FCHO2 FGD4 FGL2 FPGT FRYL FTH1 FTL GFM2
GHR GLIPR1 GLRX GMFB GNPDA2 GPR34 GSTA1 GSTA2 GSTA3 GSTA5 GTF2H5 H2AC4 H2AC8 HCFC2 HELZ HLA-DQA1 HLA-DQA2 HNMT HSD17B11 HSD17B13 HSPA13 IDE IDH1 IFIT3 IKBIP
INSIG2 IPO7 IQGAP1 ITGA4 JKAMP JMJD1C KDM7A KIF2C KLHL24 KYAT3 LACTB2 LDHB LGALS8 LIG4 LIN54 LIN7C LIPA LMBRD1 LMBRD2 LMO7 LPAR6 LTA4H LTN1 LUM LYPLAL1
LYSMD3 LZTFL1 MANEA MAOA MARCHF7 MARF1 MAT2B MBL2 MBNL3 MCFD2 MFSD8 MKLN1 MME MMRN1 MPP1 MRPS35 MSMO1 MTMR6 NBN NDUFB5 NEDD4 NFYA NHLRC2 NMD3 NPY1R
NSF NSMCE2 NUCB2 NUDT12 NUFIP2 NUP133 OSBPL11 OSGEPL1 OTC P2RX7 P4HA1 PANK1 PANK3 PCDH17 PCGF5 PCM1 PCMTD1 PDCD10 PIGK PIK3C2A PITPNB PJA2 PLS3 PM20D2 PNPLA8
PON1 PPP2CA PRDX3 PREPL PSMA1 PTBP2 RANBP6 RARS2 RBAK RBBP8 RBM12B RBM43 RDH11 RDX RESF1 RETREG1 RICTOR RIDA RIOX2 RMDN1 RNASE4 RO60 RPL32 RPS6KA3 RRM2B
RTRAF SAR1B SC5D SEC24A SEC24B SEC62 SECISBP2L SELENOF SESN3 SKIC3 SLC16A1 SLC16A7 SLC1A2 SLC35A5 SLC40A1 SLC41A2 SLC4A4 SLCO1B1 SLCO1B3 SLCO1B7 SMC4 SNX10 SPG11 SULT1B1 TBC1D15
TBC1D8B TCAIM TDO2 TMEM106B TMEM14A TMEM45A TMTC3 TNPO1 TRAPPC13 TRIM31 TRIM32 TRIQK TRUB1 TSNAX TTC14 TTK TUBE1 UAP1 UBA6 UBLCP1 UFL1 UGP2 UGT1A10 UGT1A7 UGT1A8
UGT1A9 UGT2A3 UGT2B10 UGT2B11 UGT2B15 UGT2B17 UGT2B28 UGT2B4 UGT2B7 USO1 USP33 USP9Y VIRMA VNN1 VPS29 ZBTB33 ZBTB6 ZC2HC1A ZEB1 ZHX1 ZMPSTE24 ZMYM1 ZMYM5 ZNF143 ZNF24
ZNF277 ZNF451 ZNF518A ZNF770 ZZZ3
